# defense response to virus (GO:0051607)

Organism: Rattus norvegicus
Source: miEAA, GO Annotations indirect mature

microRNAs (9):
rno-miR-145-5p, rno-miR-15b-5p, rno-miR-144-3p, rno-miR-344b-1-3p, rno-miR-34a-5p, rno-miR-98-5p, rno-miR-16-5p, rno-miR-30e-5p, rno-miR-1-3p
